Organism: Homo sapiens
Source: Harmonizome dataset GO Biological Process Annotations 2025
Set type: biological process
Association: gene-biological process associations from curated gene annotations
Measurement: association by literature curation

Genes (20):
- FREY1 (Frey regulator of sperm-oocyte fusion 1)
- SEC16B (SEC16 homolog B, endoplasmic reticulum export factor)
- VAPA (VAMP associated protein A)
- YWHAE (tyrosine 3-monooxygenase/tryptophan 5-monooxygenase activation protein epsilon)
- MIA3 (MIA SH3 domain ER export factor 3)
- HSPA5 (heat shock protein family A (Hsp70) member 5)
- PTGES2 (prostaglandin E synthase 2)
- BCAP31 (B cell receptor associated protein 31)
- ANK2 (ankyrin 2)
- GABARAPL2 (GABA type A receptor associated protein like 2)
- BCAP29 (B cell receptor associated protein 29)
- SEC16A (SEC16 homolog A, endoplasmic reticulum export factor)
- CFAP73 (cilia and flagella associated protein 73)
- DDRGK1 (DDRGK domain containing 1)
- RYR2 (ryanodine receptor 2)
- LRRK2 (leucine rich repeat kinase 2)
- UBAC2 (UBA domain containing 2)
- PPP1R15A (protein phosphatase 1 regulatory subunit 15A)
- KDELR2 (KDEL endoplasmic reticulum protein retention receptor 2)
- STING1 (stimulator of interferon response cGAMP interactor 1)

Gene set: protein localization to endoplasmic reticulum
A process in which a protein is transported to, or maintained in, a location within the endoplasmic reticulum. (Gene Ontology, GO_0070972)
Link: http://amigo.geneontology.org/amigo/term/GO:0070972
